folic acid biosynthetic process
Pseudomonas aeruginosa PAO1, Gene Ontology annotations

The chemical reactions and pathways resulting in the formation of folic acid, pteroylglutamic acid.

Identifier: GO:0046656
Synonyms: folate biosynthesis; folate biosynthetic process; folic acid anabolism; folic acid biosynthesis; folic acid formation; folic acid synthesis
Parent terms: is a folic acid-containing compound biosynthetic process; is a water-soluble vitamin biosynthetic process; is a dicarboxylic acid biosynthetic process; is a folic acid metabolic process
Aspect: biological process
Evidence codes: IEA electronic annotation

Genes annotated directly (2):
- pabC (4-amino-4-deoxychorismate lyase): involved in, IEA
- folB (dihydroneopterin aldolase): involved in, IEA
